Organism: Mus musculus
Source: miEAA, miRWalk GO mature

microRNAs (2):
- mmu-let-7b-5p
- mmu-miR-30e-5p

microRNA set: GO0015858 nucleoside transport
